# CENP-A containing chromatin assembly

Organism: Sus scrofa
Source: Gene Ontology annotations
Aspect: biological process
Evidence codes: IBA biological aspect of ancestor; IEA electronic annotation

The formation of chromatin containing the histone H3 variant CENP-A to form centromeric chromatin. This specialised chromatin occurs at centromeric region in point centromeres, and the central core in modular centromeres.

Genes annotated directly (7):
- CENPA (centromere protein A): involved in, IEA
- CENPI (centromere protein I): involved in, IEA; IBA
- CENPN (centromere protein N): involved in, IEA
- CENPP (centromere protein P): involved in, IEA
- HJURP (Holliday junction recognition protein): involved in, IBA; IEA
- MIS18A (MIS18 kinetochore protein A): involved in, IBA
- OIP5 (Opa interacting protein 5): involved in, IBA

Identifier: GO:0034080
Synonyms: CENP-A containing nucleosome assembly at centromere; centromere-specific histone exchange; centromeric DNA replication-independent nucleosome assembly; DNA replication-independent nucleosome assembly at centromere
Parent terms: is a chromatin organization; part of kinetochore assembly
